Organism: Mus musculus
Source: Enrichr library Allen Brain Atlas
Set type: genes expressed above or below the brain average in a brain structure
Resource: http://www.brain-map.org/

Up-regulated or higher (301):
4833439L19Rik 4933427D14Rik Abcb7 Abcc5 Abcd1 Abcf2 Acap3 Aco1 Acsl1 Actr8 Adam10 Adgrl1 Afap1l1 Afg1l Ak2 Akap6 Alas2 Alg6 Amdhd1 Amigo1 Antxrl Apba2 Arfgef1 Arhgap25 Arl5c
Asb7 Atg4c Atp6v1h Atxn7l3b Blnk Bnip3 Bpnt1 C12ORF45 C15ORF40 C17ORF59 C17ORF70 C17ORF96 C7ORF62 C9ORF3 Cacnb4 Camk2g Capzb Cask Ccdc25 CCL21 Ccnc Cdc42se1 Cdh10 Cdipt Cdk1
Cdk12 Cenpb Cggbp1 Chaf1b Chsy3 Clspn Commd2 Coq9 Cpped1 Creg2 Cwh43 Cxxc5 Cyfip2 Cyrib D130043K22Rik Dcaf8 Dennd4b Dennd5b Dhdds Dkk2 Dkk3 Dnase1l2 Dnmbp Dpp9 Dpy19l1
Drp2 Dr1 Dstn Dusp3 Dusp7 Dut Dyrk1a E2f8 Egfl7 Egr4 Emid1 Ephb6 Epn2 Esco1 Ezh1 Faf2 Fam131b FAM205A Fam3c Fat3 Fgfr1op2 Fhod3 Flrt1 Gbp5 Gdf1
Gfra2 Gins1 Gipc1 Gk5 Gnl1 Gpank1 Gpcpd1 Gpr176 Gripap1 Grm3 Gtf2h3 Gtf2h5 H1f6 Hddc3 Hdhd5 Hdlbp Hes1 Hgs Hip1r Hmmr Hs3st2 Hspa4 Htr2a Ide Ier5
Igsf9b Il17ra Inf2 Inppl1 Iqgap2 Irgq Kash5 Kcnh7 Kcnq5 Kcnt2 Kctd20 Kdm2a KIAA1715 Klk9 Krt80 Lasp1 LOC100129361 Lratd2 Lrp1 Ly6e Lyst Mapk10 Marchf5 Mbd5 Mbip
Lpcat4 Melk Mib1 Mllt3 Mmp17 Mphosph10 Mras Mrpl48 Myl4 Myo5a Myrip Naa25 Nanos1 Ncbp2 Ndfip2 Ndst1 Ndufc2 Nipsnap2 Nlgn1 Nsun7 Ntm Nup35 Ociad2 Or56a3 OR7A17
Oxsm Pacc1 Pak5 Pcdha12 Pclo Pcnx2 Pdpk1 Pgam5 Phkg2 Pik3r1 Pir Plekha2 Plpp7 Pmpca Pou5f2 Ppfia3 Ppid Ppm1k Ppm1l Ppme1 Ppp1ca Ppp6r1 Prickle1 Prkcb Psmb6
Psmc3 Psmd2 Psme4 Ptf1a Ptgs1 Ptp4a3 Pygl Rab11fip4 Rapgef1 Rb1 Rbm18 Rgs11 Rgs13 Rint1 Rnf24 Rnf8 Rock1 Rock2 Rxfp2 SAA2-SAA4 Satb1 Satb2 Sdhaf2 Sdk2 Sel1l
Sele Septin3 Serinc2 Setd7 Sgcz Sgtb Slc10a2 Slc1a2 Slc2a6 Slc35b4 SLC35E2B Slc36a1 Slc7a1 Slfn5 Slitrk5 Slx4 Smap1 Smpd1 Smyd3 Spg7 Spire1 Ssbp3 St6gal2 Stac2 Sulf2
Syt12 Sytl2 Tada3 Taf1a Tbc1d24 Tbrg1 Tesmin Tex28 Tfec Ticam2 Tlr2 Tmed9 Tmeff1 Tmem14a Tmem196 Tmem33 Tmem45a Tmem63c Tmem64 Tnfrsf8 Tnpo2 Tomm34 Tpd52 Trak2 Trim26
Trim35 Ttc7 Ttll11 Tubgcp6 Tyrobp Ube2e2 Ubxn6 Usp14 Usp32 Vapa Vmp1 Vps29 Vps41 Vps8 Wdr4 Wnt10a Wwc1 Yipf1 Zdhhc9 Zfp637 Zfp74 Zfyve21 ZNF226 ZNF43 ZNF471
ZNF773

Down-regulated or lower (300):
Ldlr, Ak8, Tfpi, Nfil3, Atg7, Sh2d1b1, Elf2, Letmd1, Elof1, Slc17a6, Galm, Ccdc106, Peli2, Chpt1, Tstd1, Il17rc, Atp11a, Calb2, Bet1, Gabrg1, Il13ra1, Cdkal1, Grb10, Pik3ap1, Aqp4,
Oprm1, Serpinf1, Masp2, Vil1, Vwa1, Nutf2, Hsd17b2, Fbln1, Fbxo10, Eno4, Get1, Mlc1, Mmel1, Gtf3c2, Clrn3, Zfp69, Nid2, Gpr108, Rec8, Gfus, Serping1, Mageh1, Slamf9, Htr2c, Rxrb,
Tnip3, Mdk, Mylk, Clcc1, Dlk1, Eml6, Zfp521, Lctl, Txnip, Notch2, Frem2, Slc8a3, Ikzf1, Creb3l1, Shh, Avil, Sparc, Il17rb, Snx22, Amdhd2, Gkap1, Pla2g12a, Izumo3, Zfhx3, Orc3,
Cpt1a, Cachd1, Cysltr1, Junb, Ets1, Phox2a, Hopx, Ung, Cd74, Nek5, Ebf3, Lmbr1l, Trpm3, Pde6b, Rpusd4, Wnt2b, Znhit6, Sft2d2, Clptm1l, Zfp879, Fam76b, Nrf1, Adam28, Oaz2, Scarb1,
Slc4a9, Timm50, Rfx3, C2ORF61, Xrcc3, C21ORF62, Zfp263, Mettl21a, Atp13a4, Limd1, Nr1h3, Yars2, F3, Pofut2, Birc5, Rgs1, Krt84, Hck, Nkain2, Atf3, LGALS9B, Vat1l, Cgrrf1, Krt25, Prss42,
Nfyc, Tmem176a, Prkab1, Rcan3, Lmo2, Slc6a9, Stat3, Impg1, Cgnl1, Suv39h2, Mki67, Jmjd8, Nubpl, Poc1b, Aldh9a1, Ecel1, Zbtb20, Idh2, Gpc3, Parvg, Slc13a3, Fancc, Mgp, Ifi35, Ccrl2,
Tacr3, Isl1, Mustn1, Pafah1b3, Gjb6, Cav1, Hoxb13, Prss37, Tat, Higd1a, Palb2, Dppa4, Nrp2, Pacrgl, Btd, Art4, Cyp2e1, Tlr1, Shq1, Tspan8, Gast, Or11h6, Rab3il1, Lrig1, Tmem181a,
Pigt, Nrg4, Vpreb3, Ece2, Slc18a2, Lrrc42, Slc41a3, Insl5, Ngb, Magel2, Stat1, Gphn, Sncaip, Btbd16, Slc2a4, Pcsk6, Lmo1, Slc35d2, Efemp2, Serpinh1, Tbc1d4, Sdc4, Kcnj16, Vav1, Tmem45b,
Peg10, Fgf21, Tmem106c, Decr1, C22ORF23, Zfp423, Slc6a4, Micall2, Glb1l3, Matn3, Cdc45, Igf2, Hand1, Gfra1, Anxa2, Mmp9, Hmgcs2, Zfp474, Prrx2, Nr2e3, Gja1, Spo11, Itga3, Jarid2, Tex11,
Rsu1, C16ORF62, Klhl25, Ccdc137, Zfp618, Os9, Pla2g10, Sytl3, Pla2g7, Ptger1, Ctnna3, Myc, Emg1, Slc5a3, Col9a1, Rpap2, Ubl4a, Atp5pf, Slc25a24, Gfap, Plcd1, Clic6, Spint2, C1ql2, Pde1c,
N4bp2, Ret, Tulp4, Btg1, Sox13, Pdk4, Glo1, A2m, Msx1, Gabrq, Grap2, Lmx1b, Nts, Baiap3, Taf13, Lcn9, Ucp2, Rwdd2b, Plxnc1, ZNF627, Lhx5, P2rx6, Il22ra1, Glra3, Itih3,
Ghr, Sell, Prdx6, Ccne2, Plcb3, Tmprss11d, Dsp, Zbtb41, Amigo2, Pnma3, Fgd5, Rbpms2, Slc12a7, Col5a2, Sec31b, Zdhhc4, ACSM2A, Cstb, Iqcf1, Nfe2l2, Amy2b, Slc6a3, Il7r, Lhfpl3, Apool

Gene set: layer 6 of FCx
